Organism: Mus musculus
Source: miEAA, GO Annotations indirect mature

microRNAs (13):
- mmu-miR-103-3p
- mmu-miR-128-3p
- mmu-miR-137-3p
- mmu-miR-149-5p
- mmu-miR-15a-5p
- mmu-miR-17-5p
- mmu-miR-223-3p
- mmu-miR-24-3p
- mmu-miR-301b-3p
- mmu-miR-34b-5p
- mmu-miR-541-5p
- mmu-miR-758-3p
- mmu-miR-9-5p

microRNA set: positive regulation of myeloid cell apoptotic process (GO:0033034)
